positive regulation of DNA replication
Xenopus tropicalis, Gene Ontology annotations

Any process that activates or increases the frequency, rate or extent of DNA replication.

Identifier: GO:0045740
Synonyms: up regulation of DNA replication; up-regulation of DNA replication; upregulation of DNA replication
Parent terms: is a regulation of DNA replication; is a positive regulation of DNA metabolic process
Regulates: positively regulates DNA replication
Child terms with annotated genes: positive regulation of DNA-templated DNA replication (3)
Aspect: biological process
Evidence codes: IBA biological aspect of ancestor; IEA electronic annotation

Genes annotated directly (3):
- baz1a (bromodomain adjacent to zinc finger domain 1A): involved in, IBA
- ctc1 (CTS telomere maintenance complex component 1): involved in, IBA
- ereg (epiregulin): acts upstream of or within, IEA

Further genes annotated to more specific terms (3):
- dbf4 (DBF4 zinc finger)
- dbf4b (DBF4 zinc finger B)
- ssbp1 (single-stranded DNA binding protein 1, mitochondrial)
